Organism: Canis lupus familiaris
Source: Gene Ontology annotations
Aspect: molecular function
Evidence codes: IBA biological aspect of ancestor

Genes annotated directly (2):
- TAPBP (TAP binding protein): enables, IBA
- TAPBPL (TAP binding protein like): enables, IBA

GO term: TAP complex binding
Binding to a TAP complex.
Identifier: GO:0062061
Parent terms: is a protein-containing complex binding
